Organism: Homo sapiens
Source: miEAA, miRPathDB GO Biological process mature

microRNAs (4):
hsa-miR-125a-5p, hsa-miR-181a-5p, hsa-miR-29b-3p, hsa-miR-663a

microRNA set: regulation of actin cytoskeleton reorganization
